Compound: CHEMBL248757
Species: Homo sapiens
Database: DSigDB
Evidence: kinase inhibitor profiling, Roche panel

Targets (2):
- CHEK1 (checkpoint kinase 1): Ki 3.98107 nM
- CSF1R (colony stimulating factor 1 receptor): Ki 1.25893 nM
